GO term: positive regulation of filamentous growth of a population of unicellular organisms in response to biotic stimulus
Species: Candida albicans SC5314
Database: Gene Ontology annotations
Description: Any process that activates or increases the frequency, rate or extent of filamentous growth of a population of unicellular organisms in response to biotic stimulus.
Identifier: GO:1900445
Synonyms: up regulation of filamentous growth of a population of unicellular organisms in response to biotic stimulus; up-regulation of filamentous growth of a population of unicellular organisms in response to biotic stimulus; upregulation of filamentous growth of a population of unicellular organisms in response to biotic stimulus
Parent terms: is a positive regulation of response to biotic stimulus; is a positive regulation of filamentous growth of a population of unicellular organisms; is a regulation of filamentous growth of a population of unicellular organisms in response to biotic stimulus
Regulates: positively regulates filamentous growth of a population of unicellular organisms in response to biotic stimulus
Aspect: biological process
Evidence codes: IDA direct assay; IGI genetic interaction; IMP mutant phenotype

Genes annotated directly (56):
- AFT2 (Aft2p): acts upstream of or within, IMP PMID:20595261
- AHR1 (Zn(II)2Cys6 transcription factor AHR1): acts upstream of or within, IMP PMID:36847358
- ASH1 (DNA-binding transcription repressor): acts upstream of or within, IMP PMID:12446785
- BCR1 (transcription factor BCR1): acts upstream of or within, IMP PMID:36847358
- BMH1 (14-3-3 family protein): acts upstream of or within, IMP PMID:11754483
- BRG1 (GATA-type transcription factor BRG1): acts upstream of or within, IMP PMID:36847358
- CAALFM_C205640WA (uncharacterized protein): acts upstream of or within, IMP PMID:36847358
- CCN1 (Ccn1p): acts upstream of or within, IMP PMID:10330142
- CDC24 (Rho family guanine nucleotide exchange factor): acts upstream of or within, IMP PMID:12582118; IMP PMID:15755921
- CDC42 (Rho family GTPase): acts upstream of or within, IMP PMID:12366849; IMP PMID:12582118; IMP PMID:15755921
- CEK1 (mitogen-activated serine/threonine-protein kinase): acts upstream of or within, IMP PMID:9596738
- CHK1 (Chk1p): acts upstream of or within, IMP PMID:10572127
- CLA4 (serine/threonine protein kinase): acts upstream of or within, IMP PMID:9259554
- CPH1 (homeodomain family transcription factor): acts upstream of or within, IMP PMID:9298905; IGI with CGD:CAL0000906 PMID:9298905
- CPH2 (Cph2p): acts upstream of or within, IMP PMID:11533231; IMP PMID:36847358
- CRZ1 (DNA-binding transcription factor): acts upstream of or within, IMP PMID:16468987
- CTA4 (oleate-activated transcription factor): acts upstream of or within, IMP PMID:22073120
- CYR1 (adenylate cyclase): acts upstream of or within, IMP PMID:16856944; IGI with CGD:CAL0000048 PMID:19943905
- EFG1 (KilA-N domain-containing central transcriptional regulator EFG1): acts upstream of or within, IMP PMID:15218092; IMP PMID:9298905; IGI with CGD:CAL0001810 PMID:9298905; IMP PMID:36847358
- FGR15 (Fgr15p): acts upstream of or within, IMP PMID:36847358
- FLO8 (Flo8p): acts upstream of or within, IMP PMID:19734367
- GPA2 (guanine nucleotide-binding protein subunit alpha): acts upstream of or within, IMP PMID:15673611
- GRF10 (Grf10p): acts upstream of or within, IMP PMID:36847358
- HAP5 (Hap5p): acts upstream of or within, IMP PMID:16215174
- HDA1 (histone deacetylase): acts upstream of or within, IMP PMID:20730094
- HGC1 (cyclin): acts upstream of or within, IMP PMID:15071502
- ISW2 (DNA translocase): acts upstream of or within, IMP PMID:36847358
- LYS14 (Lys14p): acts upstream of or within, IMP PMID:22073120
- MOB2 (Mob2p): acts upstream of or within, IMP PMID:21593210
- NDT80 (transcription factor): acts upstream of or within, IMP PMID:20097739; IMP PMID:36847358
- NIK1 (Nik1p): acts upstream of or within, IMP PMID:9618540; IMP PMID:10572127
- RAS1 (Ras family GTPase): acts upstream of or within, IMP PMID:11722734
- RIM101 (alkaline-responsive transcriptional regulator): acts upstream of or within, IMP PMID:36847358
- ROB1 (Zn(II)2Cys6 transcription factor ROB1): acts upstream of or within, IMP PMID:22073120; IMP PMID:36847358
- SEF1 (Sef1p): acts upstream of or within, IMP PMID:36847358
- SFL2 (Sfl2p): acts upstream of or within, IMP PMID:36847358
- SKN7 (kinase-regulated stress-responsive transcription factor): acts upstream of or within, IMP PMID:15039366
- SLN1 (Sln1p): acts upstream of or within, IMP PMID:10572127
- SNF2 (SWI/SNF catalytic subunit): acts upstream of or within, IMP PMID:16647065
- SPT6 (chromatin-remodeling histone chaperone): acts upstream of or within, IMP PMID:20060921
- SRR1 (Srr1p): acts upstream of or within, IMP PMID:21841121
- SSK1 (mitogen-activated protein kinase kinase kinase): acts upstream of or within, IMP PMID:10639412
- SWI1 (Swi1p): acts upstream of or within, IMP PMID:16647065
- TAC1 (Tac1p): acts upstream of or within, IMP PMID:22073120
- TEA1 (Tea1p): acts upstream of or within, IMP PMID:22073120
- TEC1 (transcription factor TEC1): acts upstream of or within, IMP PMID:11069668; IMP PMID:36847358
- TPK2 (cAMP-dependent protein kinase catalytic subunit): acts upstream of or within, IMP PMID:11886556; IMP PMID:10652099; IMP PMID:12553943
- TSA1 (thioredoxin peroxidase): acts upstream of or within, IDA PMID:41308648
- UME6 (Zn(II)2Cys6 transcription factor UME6): acts upstream of or within, IMP PMID:18216277; IMP PMID:36847358
- ZCF10 (Zcf10p): acts upstream of or within, IMP PMID:22073120
- ZCF29 (Zcf29p): acts upstream of or within, IMP PMID:22073120
- ZCF3 (Zcf3p): acts upstream of or within, IMP PMID:36847358
- ZCF30 (Zcf30p): acts upstream of or within, IMP PMID:22073120
- ZCF31 (Zcf31p): acts upstream of or within, IMP PMID:36847358
- ZCF5 (Zcf5p): acts upstream of or within, IMP PMID:22073120
- ZCF7 (Zcf7p): acts upstream of or within, IMP PMID:22073120
